# SOX11 (SRY-box transcription factor 11)

Organism: Homo sapiens
Source: ChEA3 tissue library, breast
Content: genes co-expressed with the factor in samples of this tissue

Co-expressed genes (300):
LCMT2, DNMT3A, RP11-354K4.1, PLEKHA3, RP11-38O23.4, CNNM2, EIF5AL1, RP11-484L7.1, MAFF, LRRC69, SLITRK5, RPSAP48, NEUROD1, NCALD, VDAC1P8, RPS6KA6, SLC4A1, NABP1, RP11-451G4.2, RP11-324H7.1, CATSPERH, RP11-290O12.1, GDPGP1, ATAD3C, SHOX,
AP4M1, CADM1, ZNG1C, CHRNE, SCYL3, KCNJ15, ING2, DDTL, RAD54L2, EME1, GTF2H5, PHACTR1, PTGDR2, PAQR7, COX7B, SLC5A2, DND1, CCDC74BP1, CTC-479C5.12, TMEM223, SIX3, HEPACAM, PIN4, RDH11, EFNA5,
BRD7, BTN3A2, FAM133DP, RP11-179A10.2, AC133965.1, TIMM8B, RPS26, FSCN3, PHKG1, RAB27A, PLD4, CORT, SLITRK4, TNFSF13B, AP000568.2, CLDN22, RNF168, DPP6, CWC15, NDUFB6, STAG2, RP11-631M6.2, KCNJ3, MYO10, RPL37A,
CEP41, SLITRK2, FUZ, PDZD7, NEK5, TTF1, HMGB1P21, Z97634.3, TVP23A, CTC-554D6.1, LIN52, TBC1D3I, PALS2, RP5-928E24.4, PCDHGA10, RP11-358L22.2, RPL31P11, OSBPL6, RP4-814D15.2, FMC1, UBXN11, POLR3GL, CHMP3, LYAR, UBE2D4,
IRF2BPL, CABP7, CCDC34, RP11-345J4.5, SREK1IP1, NEDD4L, UQCC5, UQCC2, HMGB1P3, TOMM7, CDHR2, MLLT3, POLR2F, TRIM13, C3orf62, METAP2, POLR1C, MRPL57, GOLGA6L10, MSRB2, CHRAC1, BCORP1, RTF1, WBP4, APOOL,
RNASEK-C17orf49, RP11-65B23.3, RAB12, GPR35, FOXP1, LSMEM2, SNX22, HMGN5, IL19, MESD, PCBD2, FRG1, PRELID2, PDGFA, ATP6V1E2, SMAGP, ZNF502, MMP24, RPL34, ANKRD20A4P, MIX23, RPLP0P2, SNRPD1, TMEM53, RP11-24B13.2,
PAFAH1B2, LDHC, DNASE1, DLEC1, TAF10, NACA4P, ECE2, CSTB, GTF2IRD1P1, PSMG4, UQCRQ, C5orf63, MALSU1, MARVELD2, RSRC1, TTL, PGM2L1, CFAP107, P2RY11, GLTP, ISY1, ACOT13, COX17, SNRNP35, RP11-454F8.2,
SLC60A2P1, CCDC180, SP100, PAQR8, GADD45GIP1, PDK1, FAM149B1, NUDCD2, SNRNP27, ARG2, RP11-560B16.5, AGBL3, NDUFA3, MOSMO, CENPS, RPL17-C18orf32, UQCC3, ZNF573, UQCR11, RAD1, RP11-8L18.2, RHOQP1, PIAS2, POFUT4, H3-3A,
RP11-819M15.2, RP1-272E8.1, NOL7, HIF3A, MRPL48, ANKRD20A1, TAOK3, DARS1, SYT14, NTNG1, GPM6A, AC073055.2, SMIM10L1, TM4SF20, SCLY, MC5R, CRIPT, SRGAP1, MCMDC2, CDKN2A, CTC-563A5.4, IL1RAPL1, GMFB, GAD2, PSMB2,
RP11-820K3.2, MICOS10, LOC102724594, COL19A1, UPF3AP2, KNOP1, RIOK1, RGS16, NMT2, GS1-393G12.13, FAAP24, MIA2, CCNI2, KRTAP4-16, ANAPC11, NUCLEOLINP1, RPSAP52, FEM1A, WNT2B, CLSPN, ERN2, ATG10, SH2D7, SLC25A37, SENP5,
BICC1, CCDC107, SYF2, DDX52, ZNF688, RP11-628J14.1, ZNF121, TRIML2, P2RX5-TAX1BP3, RP11-154D6.2, HS3ST1, CTD-2062F14.2, YIPF4, TMEM258, RPS15AP10, ZSWIM7, RPL39L, KCNJ2, ZNF26, HABP4, HMGN1P3, URAHP, ZNF302, LARP1BP1, RRN3P3,
DNAJC21, NKAPD1, CMB9-22P13.1, MRPL14, AC098614.2, DNAAF4, NTPCR, ATP6V1C2, UPF3B, CISD1, CIRSR, SRD5A1, POLE4, MMAB, RP11-315D16.2, HNRNPA1P54, MRPS31, AK1, RAC1, LSAMP, MTND2P18, OR7E13P, TCEAL9, DPPA4, GPANK1
